Proteolysis proteasome: E3: SCF
Caenorhabditis elegans, WormCat

Genes (30):
- cul-5 (Cullin-5)
- skr-8 (Skp1-related protein)
- skr-20 (Skp1-related protein)
- skr-17 (Skp1-related protein)
- skr-6 (Skp1_POZ domain-containing protein)
- skr-13 (Skp1-related protein)
- cul-1 (Cullin-1)
- skr-4 (Skp1-related protein)
- skr-2 (Skp1-related protein)
- cul-4 (Cullin-4)
- cul-2 (Cullin-2)
- mel-26 (Protein maternal effect lethal 26;Protein roadkill)
- skr-10 (Skp1-related protein)
- siah-1 (E3 ubiquitin-protein ligase siah-1)
- skr-14 (Skp1-related protein)
- skr-12 (Skp1-related protein)
- skr-19 (Skp1-related protein)
- skr-5 (Skp1-related protein)
- spsb-1 (B30.2/SPRY domain-containing protein;SPRY domain-containing SOCS box protein 1;SPRY domain-containing SOCS box protein 4)
- cul-3 (Cullin family profile domain-containing protein;Cullin neddylation domain-containing protein;Cullin-3)
- skr-16 (Skp1-related protein)
- skr-7 (Skp1-related protein)
- cul-6 (Cullin-6)
- skr-1 (Skp1-related protein)
- skr-9 (Skp1-related protein)
- sli-1 (E3 ubiquitin-protein ligase CBL)
- skr-15 (Skp1-related protein)
- skr-3 (Skp1-related protein)
- lin-23 (F-box domain-containing protein;F-box/WD repeat-containing protein lin-23)
- skr-21 (SKP1 component POZ domain-containing protein)
